Organism: Drosophila melanogaster
Source: Gene Ontology annotations
Aspect: molecular function
Evidence codes: IBA biological aspect of ancestor; IDA direct assay; ISS sequence or structural similarity; NAS non-traceable author statement

Genes annotated directly (6):
- Dph3 (Diphthamide biosynthesis 3): enables, ISS
- Fer1HCH (Ferritin 1 heavy chain homologue): enables, IDA PMID:10077577; NAS PMID:10471706; IBA
- Fer2LCH (Ferritin 2 light chain homologue): enables, IDA PMID:10077577; IBA
- fh (frataxin): enables, IDA PMID:36601804; IBA
- IscU (Iron-sulfur cluster assembly enzyme): enables, IDA PMID:27738674; IBA
- JMJD7 (Jumonji domain containing 7): enables, IDA PMID:35410347

Genes annotated directly: enables, IBA (4):
AlkB, Hph, CG5493, Fer3HCH

GO term: ferrous iron binding
Binding to a ferrous iron ion, Fe(II).
Identifier: GO:0008198
Parent terms: is a iron ion binding
